# ferritin complex

Organism: Rattus norvegicus
Source: Gene Ontology annotations
Aspect: cellular component
Evidence codes: ISO sequence orthology; ISS sequence or structural similarity

A protein complex that binds iron and acts as a major iron storage system. There are three major subclasses of ferritins: the classical ferritins (Ftn), the heme-containing bacterioferritins (Bfr) and the DNA-binding proteins from starved cells (Dps). Ftn and Bfr are made of 24 subunits, whereas Dps are smaller with 12 subunits. Ftn is found in most kindoms, while Bfr and Dps are restricted to prokaryotes.

Genes annotated directly (3):
- Ftl1 (ferritin light chain 1): part of, ISS; ISO
- Fth1 (ferritin heavy chain 1): part of, ISO
- LOC100360087 (ferritin light chain 1-like): part of, ISS; ISO

Identifier: GO:0070288
Parent terms: is a protein-containing complex
